Newcastle disease virus (STRAIN AUSTRALIA-VICTORIA/32): curated Gene Ontology annotations
Source: UniProt-GOA
Evidence codes: IPI physical interaction; ISS sequence or structural similarity

exo-alpha-sialidase activity (molecular function, GO:0004308)
- HN (Hemagglutinin-neuraminidase): enables, ISS

identical protein binding (molecular function, GO:0042802)
- M (Matrix protein): enables, IPI with UniProtKB:P11206 PMID:22891297
- HN: enables, IPI with UniProtKB:P12554 PMID:21873198

host cell plasma membrane (cellular component, GO:0020002)
- HN: located in, ISS

virion membrane (cellular component, GO:0055036)
- HN: located in, ISS
